Organism: Mus musculus
Source: TransmiR v3, ChIP-seq

Level 1: binding at a predicted promoter (1):
- mmu-mir-6236

Transcription factor: Kdm3b (KDM3B lysine (K)-specific demethylase 3B)
